Organism: Caenorhabditis elegans
Source: TransmiR v3, ChIP-seq

Level 1: binding at a predicted promoter (38):
cel-mir-8186-1, cel-mir-2218a, cel-mir-5550, cel-mir-8206, cel-mir-51, cel-mir-354, cel-mir-5549, cel-mir-41, cel-mir-36, cel-mir-71, cel-mir-2216, cel-mir-243, cel-mir-246, cel-mir-37, cel-mir-4920, cel-mir-1830, cel-mir-4932, cel-mir-8205, cel-mir-38, cel-mir-60, cel-mir-239a, cel-mir-2, cel-mir-39, cel-mir-1833, cel-mir-40,
cel-mir-52, cel-mir-34, cel-mir-84, cel-mir-8197, cel-mir-1824, cel-mir-4813, cel-mir-8192, cel-mir-35, cel-mir-5595, cel-mir-53, cel-mir-2953, cel-mir-249, cel-mir-356a

Level 2: binding at a promoter supported by high-throughput data (5):
- cel-mir-54
- cel-mir-55
- cel-mir-56
- cel-mir-59
- cel-mir-8186-2

Transcription factor: epc-1 (Enhancer of polycomb-like protein)
